Organism: Homo sapiens
Source: miEAA, GO Annotations indirect mature

microRNAs (53):
hsa-miR-5197-3p, hsa-miR-4724-3p, hsa-miR-4666a-5p, hsa-miR-6724-5p, hsa-miR-4659a-3p, hsa-miR-513c-3p, hsa-miR-4446-5p, hsa-miR-5002-5p, hsa-miR-5587-5p, hsa-miR-218-5p, hsa-miR-34c-3p, hsa-miR-3155a, hsa-miR-493-5p, hsa-miR-6770-5p, hsa-miR-148b-3p, hsa-miR-3679-3p, hsa-miR-6831-3p, hsa-miR-335-5p, hsa-miR-3155b, hsa-miR-29c-3p, hsa-miR-99a-5p, hsa-miR-3120-3p, hsa-miR-1303, hsa-miR-6843-3p, hsa-miR-296-5p,
hsa-miR-4778-3p, hsa-miR-513a-3p, hsa-miR-1253, hsa-miR-4495, hsa-miR-6801-5p, hsa-miR-500a-5p, hsa-miR-6848-3p, hsa-miR-6773-5p, hsa-miR-6885-3p, hsa-miR-548n, hsa-miR-7855-5p, hsa-miR-6131, hsa-miR-483-5p, hsa-miR-193b-5p, hsa-miR-32-3p, hsa-miR-4804-3p, hsa-miR-548l, hsa-miR-4720-3p, hsa-miR-4775, hsa-miR-34b-3p, hsa-miR-484, hsa-miR-183-5p, hsa-miR-3606-3p, hsa-miR-4659b-3p, hsa-miR-6875-3p,
hsa-miR-501-5p, hsa-miR-551b-5p, hsa-miR-3663-5p

microRNA set: RS domain binding (GO:0050733)
